Dysequilibrium syndrome
Homo sapiens, Enrichr library Rare Diseases GeneRIF ARCHS4 Predictions

Set type: genes associated with a disease
Resource: https://www.ncbi.nlm.nih.gov/gene/about-generif

Genes (200):
ARHGAP26, CFAP157, FAM81B, MYLK3, SLC1A6, CCDC169, ODAD1, EFCAB12, FAM47E, HCN1, PTPN3, CIMIP1, ADAM32, SLC24A2, CCDC187, FSTL4, DRC7, CFAP43, C11orf16, CATSPERD, NXNL2, CCDC30, RP11-536C10.3, RSPH1, SAXO2,
ASB4, RP11-467J12.4, TMEM231, HTN1, PCP2, DNAH10, LOC102723475, GARNL3, UNC80, RP11-124L9.2, LRRC71, GRID2, PRR29, CR392000.1, ECT2L, KIAA2012, ELMOD1, CALB1, CYP2F1, ERICH3, DNAJA4, PVALB, CIBAR2, RP11-749H20.3, DNAH9,
DNAH5, EFCAB6, GNG13, DGKH, CDS1, DNAH12, PTPRR, MYORG, ZNF280D, IFT172, EPPIN, TRAPPC3L, DNAI2, RPAP2, DRC3, ACOT11, SCGB1A1, MTRFR, AP002962.1, IGFL4, CFAP45, MS4A8, CROCC2, DNAI1, SRD5A1,
TRPC3, CYP4B1, KCTD8, LRRC46, WASHC2A, ALDH3B1, RP11-455G16.1, CEP126, MARCHF10, SPATA18, CLXN, ANKMY1, CFAP70, CCDC122, CECR7, DNAH2, WTIP, IQCF3, ZNF670-ZNF695, ODF2L, CYP46A1, EFHC1, AL023806.1, UBXN10, CNGA4,
DNAH7, FRMPD2, RSPH4A, DNAH3, CCDC40, DPY19L2P2, BTBD8, INTU, CFAP65, PLPPR4, CFAP69, CFAP52, FOXJ1, DCDC2B, OMG, TOGARAM2, ZC3H11D, APOBEC4, AC008072.1, KCNIP4, TPPP3, TUBA4B, FGF13, GABRA1, TIGD1,
FRK, GAS2L2, CCDC17, KCNAB1, RP11-574M7.1, CAPS, ZNF471, DNAH6, SPATA6L, WDR38, ITPR1, CCDC33, CCDC125, DNAH1, HYDIN, FAM228B, INO80C, ZMYND10, SPEF2, GABRG2, C1orf87, CAPS2, CRACDL, PLEKHS1, DNAAF1,
SPAG6, ADGB, SAXO4, TSPAN19, SNTN, KCNV1, SZT2, PRKCG, FAM216B, AKR1B15, TEKT1, SPEF1, LRRC10B, TCTN1, CNTN3, ROPN1L, KIF19, TBC1D8, GSTO2, CFAP100, CLN5, CCDC190, HLA-L, KYNU, GOLGA2P5,
TEX9, FBXO15, PCP4, B4GALNT2, ALPK1, TEKT4, CDHR3, NWD1, CROCC, GRM1, CYB5R4, ERVW-1, FHAD1, CLMN, STK33, CCDC78, LDLRAD1, CFAP221, DTHD1, NEK10, TEX35, AGBL2, CHST9, DNAH11, ALDOC
